# NEURODEVELOPMENTAL DISORDER WITH EPILEPSY AND HEMOCHROMATOSIS

Organism: Rattus norvegicus
Source: Rat Genome Database disease ontology annotations
Evidence codes: ISO sequence orthology

This disease is an X-liked recessive disorder characterized by global developmental delay, early-onset seizures, and progressive systemic iron deposition particularly affecting the liver and resulting in juvenile-onset hemochromatosis.

Genes annotated directly (1):
- Piga (phosphatidylinositol glycan anchor biosynthesis, class A): ISO from OMIM; ISO from ClinVar PMID:24706016

Identifier: DOID:9008096
Synonyms: FCCS; FERRO-CEREBRO-CUTANEOUS SYNDROME; NEDEPH
Parent terms: is a epilepsy; is a hemochromatosis; is a Neurodevelopmental Disorders
